Gene set: PC(16:0/22:6(4Z,7Z,10Z,13Z,16Z,19Z))
Species: Homo sapiens
Database: Harmonizome dataset HMDB Metabolites of Enzymes
Link: http://www.hmdb.ca/metabolites/HMDB07991
Set type: metabolite
Association: protein-metabolite associations by manual literature curation
Measurement: association by literature curation

Genes (77):
- ABCB4 (ATP binding cassette subfamily B member 4)
- APOA5 (apolipoprotein A5)
- ARFGAP1 (ARF GTPase activating protein 1)
- ATP10A (ATPase phospholipid transporting 10A (putative))
- ATP10B (ATPase phospholipid transporting 10B (putative))
- ATP10D (ATPase phospholipid transporting 10D (putative))
- ATP11A (ATPase phospholipid transporting 11A)
- ATP11B (ATPase phospholipid transporting 11B (putative))
- ATP11C (ATPase phospholipid transporting 11C (ATP11C blood group))
- ATP8A1 (ATPase phospholipid transporting 8A1)
- ATP8A2 (ATPase phospholipid transporting 8A2)
- ATP8B1 (ATPase phospholipid transporting 8B1)
- ATP8B2 (ATPase phospholipid transporting 8B2)
- ATP8B3 (ATPase phospholipid transporting 8B3)
- ATP8B4 (ATPase phospholipid transporting 8B4 (putative))
- ATP9A (ATPase phospholipid transporting 9A)
- BDH1 (3-hydroxybutyrate dehydrogenase 1)
- CEPT1 (choline/ethanolamine phosphotransferase 1)
- CHKA (choline kinase alpha)
- CHPT1 (choline phosphotransferase 1)
- CLC (Charcot-Leyden crystal galectin)
- LCAT (lecithin-cholesterol acyltransferase)
- LPCAT1 (lysophosphatidylcholine acyltransferase 1)
- LPCAT2 (lysophosphatidylcholine acyltransferase 2)
- LPCAT3 (lysophosphatidylcholine acyltransferase 3)
- LRAT (lecithin retinol acyltransferase)
- LYPLA1 (lysophospholipase 1)
- LYPLA2 (lysophospholipase 2)
- MOGAT2 (monoacylglycerol O-acyltransferase 2)
- PCTP (phosphatidylcholine transfer protein)
- PCYT1A (phosphate cytidylyltransferase 1A, choline)
- PCYT1B (phosphate cytidylyltransferase 1B, choline)
- PEBP1 (phosphatidylethanolamine binding protein 1)
- PEBP4 (phosphatidylethanolamine binding protein 4)
- PEMT (phosphatidylethanolamine N-methyltransferase)
- PITPNA (phosphatidylinositol transfer protein alpha)
- PITPNB (phosphatidylinositol transfer protein beta)
- PITPNM1 (phosphatidylinositol transfer protein membrane associated 1)
- PITPNM2 (phosphatidylinositol transfer protein membrane associated 2)
- PITPNM3 (PITPNM family member 3)
- PLA2G10 (phospholipase A2 group X)
- PLA2G12A (phospholipase A2 group XIIA)
- PLA2G12B (phospholipase A2 group XIIB)
- PLA2G15 (phospholipase A2 group XV)
- PLA2G1B (phospholipase A2 group IB)
- PLA2G2A (phospholipase A2 group IIA)
- PLA2G2C (phospholipase A2 group IIC)
- PLA2G2D (phospholipase A2 group IID)
- PLA2G2E (phospholipase A2 group IIE)
- PLA2G2F (phospholipase A2 group IIF)
- PLA2G3 (phospholipase A2 group III)
- PLA2G4A (phospholipase A2 group IVA)
- PLA2G4B (phospholipase A2 group IVB)
- PLA2G4C (phospholipase A2 group IVC)
- PLA2G4D (phospholipase A2 group IVD)
- PLA2G4E (phospholipase A2 group IVE)
- PLA2G4F (phospholipase A2 group IVF)
- PLA2G5 (phospholipase A2 group V)
- PLA2G6 (phospholipase A2 group VI)
- PLB1 (phospholipase B1)
- PLCD3 (phospholipase C delta 3)
- PLD1 (phospholipase D1)
- PLD2 (phospholipase D2)
- PLD3 (phospholipase D family member 3)
- PLD4 (phospholipase D family member 4)
- PLD6 (phospholipase D family member 6)
- PLSCR1 (phospholipid scramblase 1)
- PLSCR2 (phospholipid scramblase 2)
- PLSCR3 (phospholipid scramblase 3)
- PLSCR4 (phospholipid scramblase 4)
- PLSCR5 (phospholipid scramblase family member 5)
- PLTP (phospholipid transfer protein)
- PNPLA6 (patatin like domain 6, lysophospholipase)
- PTDSS1 (phosphatidylserine synthase 1)
- SCGB1A1 (secretoglobin family 1A member 1)
- SGMS1 (sphingomyelin synthase 1)
- SGMS2 (sphingomyelin synthase 2)
